# loop of Henle development (GO:0072070)

Organism: Rattus norvegicus
Source: miEAA, GO Annotations indirect mature

microRNAs (1):
rno-miR-652-3p
